# hsa-miR-454

Organism: Homo sapiens
Source: Harmonizome dataset TargetScan Predicted Nonconserved microRNA Targets
Set type: microRNA
Association: target gene-microRNA associations predicted using nonconserved miRNA seed sequences
Measurement: association by computational motif search

microRNA 454. microRNAs (miRNAs) are short (20-24 nt) non-coding RNAs that are involved in post-transcriptional regulation of gene expression in multicellular organisms by affecting both the stability and translation of mRNAs. miRNAs are transcribed by RNA polymerase II as part of capped and polyadenylated primary transcripts (pri-miRNAs) that can be either protein-coding or non-coding. The primary transcript is cleaved by the Drosha ribonuclease III enzyme to produce an approximately 70-nt stem-loop precursor miRNA (pre-miRNA), which is further cleaved by the cytoplasmic Dicer ribonuclease to generate the mature miRNA and antisense miRNA star (miRNA*) products. The mature miRNA is incorporated into a RNA-induced silencing complex (RISC), which recognizes target mRNAs through imperfect base pairing with the miRNA and most commonly results in translational inhibition or destabilization of the target mRNA. The RefSeq represents the predicted microRNA stem-loop. [provided by RefSeq, Sep 2009] (NCBI Entrez Gene Database, 768216)

Genes (180):
IL15, ZNF555, C2orf15, CDKL2, TRIM23, UBA3, SHLD2, KRTAP26-1, DCPH1, RBM4, MDFIC, DIAPH3, SNRPE, KCNJ10, ALDH3A2, CBY1, C12orf75, TMEM236, KSR2, SEC23B, CPPED1, STN1, ZSWIM2, CMYA5, GDA,
SLC6A4, HHEX, SAP18, WRN, FANCA, PBOV1, ABCB5, LSMEM1, ZNF684, CERCAM, CXCL6, TFB1M, ZNF449, G0S2, CSF1, TARS3, METTL4, PTH, RAB30, SHISA4, POP7, SERBP1, ZNF559-ZNF177, C7, ZNF853,
TSEN34, COX8C, FKBP5, NKAPD1, ZNF177, CLUL1, RET, MASTL, NMUR2, PCDHB4, KRT23, CCL1, C1S, DSG1, KRT76, RAD51B, CCDC34, RPS6KA5, TYW1B, ZNF614, KRTAP2-3, CTAGE4, CTAGE9, SRPX, ZNF74,
RBM25, TYW1, TUBGCP5, PDK1, CTAGE6, PIGM, SLC16A10, FMR1, MCHR1, RFXAP, STEAP4, CNTNAP3, APRG1, BTAF1, AIG1, SLAIN1, LCORL, CNTNAP3B, CASP8, UBQLN1, RDH11, ZNF44, PRR13, ZNF250, MAGEB2,
TSHR, UBR7, ANTXR2, WDFY4, UGT2B10, NRG4, SYT6, STIM2, PTGER2, GABRR1, HSD17B11, VPS37A, R3HDM1, PSEN1, GADD45A, ATP6V1C1, RPL36A, UBC, LIG4, CLIP1, C2CD5, TRPC5OS, MPP7, GABRA1, GLYATL1,
PDLIM2, SLC39A12, WEE1, PLSCR4, GNPTAB, ESR1, ANGEL2, ABCB7, SLC25A27, PPARGC1A, CARF, AGL, PDE3B, ATP12A, KCTD16, VSIG10, FBXL5, CRCT1, IER5L, KBTBD6, GPR65, SRGAP2, NIBAN3, HLA-F, SOD2,
SLC8A1, RBBP8, GABPB2, UFD1, CTSK, SNX31, SYT16, SLC13A1, MRRF, MFF, PDZD11, MMP19, ANXA4, PIGS, UQCRQ, HADHB, WTAP, OPA3, HFM1, ZBTB41, NALF1, AGFG1, MOG, METAP1, SRPRB,
ZFYVE9, TLCD5, TEK, GZMK, CREG2

Link: http://www.targetscan.org/cgi-bin/targetscan/vert_70/targetscan.cgi?mirg=hsa-miR-454
